GO term: centrosome separation
Species: Homo sapiens
Database: Gene Ontology annotations
Description: The process in which duplicated centrosome components move away from each other. The centriole pair within each centrosome becomes part of a separate microtubule organizing center that nucleates a radial array of microtubules called an aster. The two asters move to opposite sides of the nucleus to form the two poles of the mitotic spindle.
Identifier: GO:0051299
Parent terms: is a cell cycle process; part of centrosome cycle
Child terms with annotated genes: mitotic centrosome separation (5)
Aspect: biological process
Evidence codes: IBA biological aspect of ancestor; IDA direct assay; IMP mutant phenotype; ISS sequence or structural similarity

Genes annotated directly (3):
- KIF15 (kinesin family member 15): involved in, ISS
- CNTROB (centrobin, centriole duplication and spindle assembly protein): involved in, IMP PMID:16275750; IBA
- NEK2 (NIMA related kinase 2): involved in, IDA PMID:18086858

Further genes annotated to more specific terms (5):
NUP62, NDE1, KIF3B, AURKA, NDEL1
